Regulator: NR2E3 (nuclear receptor subfamily 2 group E member 3)
Species: Homo sapiens
Database: RegNetwork

Targets (17):
CDK9, CRX, DHX30, ESR1, HDAC1, HDAC3, MYBBP1A, NCOR1, NR1D1, RARA, RBBP4, RBBP7, RBL1, RHO, RXRB, SIN3A, TBL3
